Organism: Homo sapiens
Source: ChEA3 tissue library, colon
Content: genes co-expressed with the factor in samples of this tissue

Co-expressed genes (300):
KRT74, SLC48A1, WNT6, CST9, PASD1, APCDD1, STRA6, KRT23, TBXT, EN2, RBP1, PRR20A, PRR20B, PRR20D, PRR20E, MRPS36P5, PRR20C, DUXAP2, LIMS4, FOXL2, PRR18, NGFR, NSMF, ASB4, CRYGN,
KRT71, PDE4D, FGF3, RP11-19J5.1, BTG4, NELL2, CD8B2, KRT5, ALK, SLC25A24P2, COL9A3, FAM43B, ACTN1, AC090018.1, GSX1, UROC1, KCNJ5, SDK1, NMNAT2, LOXL4, DCLK1, RP11-666A20.3, APEX2, NANOS1, AC087762.1,
SCML1, MAP7D2, ADRA2C, CNPY1, SP5, PPFIBP1, ADAMTS8, METTL9, CLSTN2, CALHM3, RBM20, SMCO2, EDARADD, PADI3, RAD21L1, CHST11, RP11-69M1.1, ISM1, MYH7B, TMEM163, ANO4, TGM2, ABCD1, SLC2A3, MAGEB6,
RASL10B, AOPEP, C1GALT1C1L, SCRN1, SLC7A8, PPME1, ZNF849P, PDZD2, FBXO17, JPH3, ERVMER34-1, CHRND, ETV5, EIF5A2, ZDHHC9, SCN5A, SYK, CHST13, RP11-118M12.2, SMIM10, RASL11B, RBBP7, SSX19P, PRKD3, HOXC8,
RASGRF1, DGKG, ADRA1B, HSPA12A, CCDC3, MUCL1, CEACAMP7, MYMK, KRT83, TCEAL4, SPATA19, LL0XNC01-116E7.1, RP11-485B17.5, CEP112, CUL4B, ITGB5, LIMS1, CDK15, IL17RD, PSG1, ADAMTSL2, AP1S2, LIMS3, DBH, ABTB3,
IRAK1, OBSL1, TNNC1, GPX5, TNP1, GDF1, RASSF8, UBE2V1P10, MTCL2, RP13-379L11.3, OR7E163P, GPAA1P1, GAD1, OTOP1, PSG10P, ZNF704, MECP2, NAT16, DKK4, L1CAM, PRR9, TAF9B, SLC1A3, RP11-125H8.1, CEACAMP8,
KIF26B, DAMA-236L13.19, PCNAP4, PSG11, RAB39B, FGF20, SLC1A5, SLC13A3, SPTB, USP11, C14orf132, PRAG1, OR7E19P, GNAL, IMPDH1P4, SMARCA1, SRGAP2, MBD3L1, S100A3, KLHL5, RP13-77O11.12, NFE2L3, PNMA6B, MRGPRE, NAV2,
COLGALT2, RP11-510P12.1, TRIB2, SLC35G2, AFAP1L2, FOXG1, RP13-77O11.11, MAGED2, BMP7, ZC3H11B, SPANXN5, HIP1, RECQL, TEAD1, KLRG2, MBTPS2, RAP1AP, LCE1A, WDR35, LRRN4, RUNX2, SLC35B4, CRTAP, MAGEB6B, CENPVL3,
SLC16A6, TAF6, LZTS1, CCDC136, WFDC9, RAPGEF3, PADI1, ZFP28, CYTH3, RP11-434J24.3, POU3F1, LIMK1, CBS, ATP11C, LHX6, IGSF9B, RP11-305F5.2, SOX1, TMEM47, RCN1, TTC29, WASF3, TENM2, PDLIM4, MSX1,
PSG9, RERE, KLF14, KRT81, ECEL1, HNRNPLL, HPRT1, PAM, DLL3, FAHD2B, SRPK2, CYP4F34P, AC009237.17, AC009238.7, MOSPD1, SLC6A18, SHOC1, ZNF853, HOXB8, DOCK9, RP11-98L5.4, CENPO, SUSD4, SMARCD1, ETV3,
AC013461.1, YWHAQ, TRPV2, EDAR, MIR1915HG, AC093616.4, CHST10, GJA3, OLFML2A, FGF18, AF277315.19, GABRA3, LINC02693, PHTF2, ASAP1, CLPTM1L, AC108868.3, FHOD3, RAB42, CKMT2, DKC1, RIMKLB, EFNB1, APOBEC3C, ANXA6,
BCOR, DLX3, ZMYM3, IGFL1P1, LAS1L, CD99L2, SACK1D, MEPCE, RP11-149F8.4, FZD9, PARVA, UPF3B, AF196972.3, AIDA, GPRASP2, PLEKHG4B, NUAK1, CADM4, ABI2, CORO1C, FAM171B, HUNK, DHX33, FLNA, FAM156A

Transcription factor: GLI3 (GLI family zinc finger 3)
